GDP-L-fucose salvage
Canis lupus familiaris, Gene Ontology annotations

The formation of GDP-L-fucose from L-fucose, without de novo synthesis. L-fucose is phosphorylated by fucokinase and then converted by fucose-1-phosphate guanylyltransferase (EC:2.7.7.30).

Identifier: GO:0042352
Synonyms: GDP-L-fucose biosynthesis, salvage pathway; GDP-L-fucose biosynthetic process, salvage pathway
Parent terms: is a GDP-L-fucose biosynthetic process; is a metabolic compound salvage
Aspect: biological process
Evidence codes: IBA biological aspect of ancestor; IEA electronic annotation

Genes annotated directly (3):
- FCSK (fucose kinase): involved in, IEA
- FPGT (fucose-1-phosphate guanylyltransferase): involved in, IBA; IEA
- SLC35C1 (solute carrier family 35 member C1): involved in, IEA
